# INIP

Organism: Homo sapiens
Source: miEAA, miRTarBase mature

microRNAs (51):
hsa-miR-4426, hsa-miR-1225-3p, hsa-miR-5003-5p, hsa-miR-561-5p, hsa-miR-4294, hsa-miR-500a-5p, hsa-miR-208b-3p, hsa-miR-8069, hsa-miR-6830-5p, hsa-miR-208a-3p, hsa-miR-501-5p, hsa-miR-7113-5p, hsa-miR-580-5p, hsa-miR-4463, hsa-miR-4774-3p, hsa-miR-6836-3p, hsa-miR-1915-3p, hsa-miR-302d-5p, hsa-miR-192-5p, hsa-miR-431-5p, hsa-miR-8087, hsa-miR-3152-5p, hsa-miR-6086, hsa-miR-4748, hsa-miR-4432,
hsa-miR-3646, hsa-miR-3188, hsa-miR-4464, hsa-miR-548at-5p, hsa-miR-4307, hsa-miR-340-5p, hsa-miR-377-5p, hsa-miR-561-3p, hsa-miR-1233-3p, hsa-miR-924, hsa-miR-526b-5p, hsa-miR-4729, hsa-miR-3121-5p, hsa-miR-335-5p, hsa-miR-4662b, hsa-miR-215-5p, hsa-miR-499a-5p, hsa-miR-4647, hsa-miR-655-5p, hsa-miR-302b-5p, hsa-miR-1252-3p, hsa-miR-625-3p, hsa-miR-32-3p, hsa-miR-6764-5p, hsa-miR-4635,
hsa-miR-3163
